# SIK3 (SIK family kinase 3)

Organism: Homo sapiens
Source: KEA3, STRING library
Content: functional partners from STRING

Associated proteins (275):
A1BG-AS1, ABCA1, ABCC10, ABCF1, ABCG5, ABLIM1, ADCY9, AKT1, AKT2, AKT3, ALMS1, ANAPC16, ANGPTL8, ANK2, APH1A, APOA1, APOA4, APOA5, APOB, APOC1, APOC3, ATIC, ATP1B4, ATP2A3, BCL2,
BRSK1, BRSK2, BTBD9, BTRC, BUD13, C1orf198, C8orf33, CAB39, CAB39L, CBLB, CCDC146, CCDC63, CCHCR1, CCL27, CDK5R1, CELSR2, CETP, CGN, CLEC16A, CLK4, COL11A2, COQ8B, CREB1, CRNKL1, CRTC1,
CRTC2, CRTC3, DAP3, DHX38, DIPK1C, DIXDC1, DLX1, DLX3, DMBX1, DUSP4, EIF4A3, EMC9, ENO3, EWSR1, EZR, FAM174A, FARP1, FARP2, FASN, FBXL13, FBXW11, FKBP10, FMR1, FOXO1, FOXO3,
GAB2, GAB3, GAK, GCG, GIMAP4, GIMAP8, GRID1, GRID2, GRM7, GRM8, HAP1, HDAC10, HDAC4, HDAC5, HDAC6, HDAC7, HDAC9, HDGF, HERC4, HIF1AN, HIPK2, HSD11B1, HSF2BP, HUNK, IDH3B,
IFFO2, INAVA, INPP4A, INS, KLC1, KLC2, KLC4, KLHL30, KLRG2, LATS1, LATS2, LDAH, LGALS4, LIPC, LMTK2, LPXN, LRRC37B, MAGOH, MAP3K7, MAPT, MARK1, MARK2, MARK4, MAST2, MAU2,
MED13, MED13L, MED26, MEF2C, MELK, MIB1, MIB2, MRPS27, MTDH, MYLIP, MYO18B, N4BP2L2, NALCN, NF2, NGEF, NOL4, NOL4L, NUAK1, NUAK2, NXPE2, NXPE4, OXR1, PAFAH1B2, PAQR8, PARD3,
PASK, PATJ, PCID2, PCK2, PCSK7, PHAX, PHLDB1, PJA2, PLEKHB1, PLEKHO1, PLOD1, PLXND1, PNPLA2, PPP1R2, PPP1R3B, PPP3CA, PPP3CC, PRKAA1, PRKAB1, PRKAB2, PRKACA, PSRC1, PTPN3, PTPRM, PTPRT,
PURA, RAB4A, RAB4B, RBM42, RNF103, RNF180, RNF214, RPS27A, RPTOR, RSU1, SAV1, SC5D, SCD5, SCYL1, SCYL2, SENP5, SERPINA4, SERPINA5, SESN2, SEZ6L, SFN, SHCBP1, SHTN1, SIDT2, SIK1,
SIK2, SLC35D4, SMAD2, SMAD3, SMARCC1, SMARCC2, SNRK, SOAT1, SORL1, SORT1, SPATA31H1, SPATS2L, SPTLC2, SPTLC3, SRSF10, STK11, STK11IP, STK4, STRADA, STRADB, STUB1, SYNE2, TAB2, TAOK1, TAOK2,
TAOK3, TBC1D1, TBC1D4, TBL2, TESPA1, TEX14, THAP12, TLK2, TMEM11, TMEM255B, TOMM40, TRAK1, TRAK2, TRIM29, TRIM67, TRIM9, TRIP12, TRIP6, TSC2, TSC22D2, TSKU, TSPAN13, TSPAN31, TTLL1, UBASH3B,
UBR4, UGT8, USP47, WDR12, WDR6, WDR64, WSB1, WWC1, WWC2, WWC3, YAP1, YWHAB, YWHAE, YWHAG, YWHAH, YWHAQ, YWHAZ, ZC2HC1A, ZCCHC14, ZER1, ZNF207, ZNF302, ZNF658, ZPR1, ZYX
